microRNA set: HIST1H2BN
Species: Homo sapiens
Database: miEAA, miRTarBase mature

microRNAs (18):
hsa-miR-1292-3p, hsa-miR-139-3p, hsa-miR-30c-1-3p, hsa-miR-30c-2-3p, hsa-miR-3192-5p, hsa-miR-4252, hsa-miR-4793-3p, hsa-miR-508-5p, hsa-miR-6512-3p, hsa-miR-661, hsa-miR-6720-5p, hsa-miR-6731-5p, hsa-miR-6788-5p, hsa-miR-6849-3p, hsa-miR-6878-5p, hsa-miR-766-3p, hsa-miR-7703, hsa-miR-8085
